Disease: pontocerebellar hypoplasia type 4
Species: Caenorhabditis elegans
Database: Alliance of Genome Resources disease annotations
Description: A pontocerebellar hypoplasia that is characterized by progressive microcephaly, hypertonia, myoclonus, seizure and early lethality, has material basis in autosomal recessive inheritance of mutation in the TSEN54 gene.
Identifier: DOID:0060273
Synonyms: fatal infantile encephalopathy with olivopontocerebellar hypoplasia; olivopontocerebellar hypoplasia lethal type; PCH4; Young McKeever Squier syndrome
Parent terms: is a pontocerebellar hypoplasia
Evidence codes: IEA electronic annotation

Associated genes (1):
- tsen-54 (tRNA-splicing endonuclease subunit Sen54 N-terminal domain-containing protein): implicated via orthology, IEA based on TSEN54 (Hsa), Tsen54 (Dme)
